Transcription factor: ETV2 (ETS variant transcription factor 2)
Species: Homo sapiens
Database: ChEA3, Enrichr query co-occurrence library
Content: the 300 genes that most often appear with the factor in gene lists submitted for enrichment analysis

Co-occurring genes (298):
TINAGL1, BHLHE40, FOS, AURKB, JUNB, EGR1, HOOK2, NCOA3, EGR2, EFNA2, ATF3, NPPC, VSIG2, GDF15, PLPPR3, CCN1, FOSB, MYC, KRT18, FOSL2, C1QTNF1, GLI1, JUN, PTP4A3, COL1A1,
GATD3, NR4A1, REXO2, BCL3, CXCL10, HECA, ID2, NFATC1, NR5A1, MAFB, GC, LEF1, MELTF, ETS1, HIC1, MMP9, PPARG, ELF3, PITX2, GBX2, FOXC1, BMP4, GATA3, KRT8, DUSP12,
NR4A2, DDIT4, CEBPB, ZFP36, CEBPD, TFAP2C, TAL1, ID3, KLF2, FOXA1, GATA2, KHSRP, FZD9, TNFAIP2, ELK3, PXDN, MAFF, CACNA1A, MSX1, ETV4, RARA, GADD45B, HEY1, TBX3, PHLDA2,
IRF1, ZIC2, APOE, IRF7, PITX1, CCN2, THBS1, LGALS12, RARG, FOSL1, CHD6, MRPS12, CPA4, GADD45G, MRTFA, ISG15, CRLF1, EOMES, ANGPTL4, KLF1, DDR2, ID1, LRIG1, PKN1, WNT11,
KCNH4, DUSP6, SMIM29, SOX18, FLI1, BCL6B, DLX3, KLF4, RUNX1, NAPSA, ADM, EPOR, SOCS2, PGF, SNAI1, CCND2, ASCL2, PRDM1, SOAT2, DUSP2, CDX2, CSTB, SOX4, CYP26A1, ETV5,
CREB3L1, DLEC1, BCL6, HHEX, NFKB2, MESP1, MEIS2, SOX11, TWIST1, SIX1, CEBPA, ETS2, E2F2, PRKCSH, S100G, CORO1A, NR1D1, FANCA, SOCS3, NR5A2, MMP2, FOXC2, CLDN7, RRM2, CELSR1,
GATA6, JUND, TCF7L1, HAND1, RFX2, TGIF1, NFIX, DUSP4, KLF6, FST, COL2A1, HOOK1, MLF2, TNNI3, FZD2, MSX2, HSPB1, MMP25, ARG2, H1-2, LGALS3, HHAT, MOCOS, MYB, IGFBP3,
HOXB6, SLURP1, VCAN, ABCB1, DNPEP, TNNT1, KRT19, MYCN, TBX1, SP5, EVA1B, FOXG1, GLI3, NR2F1, PRPH, FGFR1, SGK1, OSER1, MYBL2, GLI2, IER2, CNN1, KRT7, IGFBP2, COL9A2,
POLR1G, CDKN1A, CLDN4, GFI1, BTG2, SERPINB8, LHX2, SLC16A3, FOXQ1, SLC39A4, ERG, TFAP2A, DLX1, DLX2, EFNA1, IRX3, IRF8, BCL11A, HESX1, CXCR4, LMO2, PRRX2, DLK1, LGALS1, CTDSP2,
LMX1B, NFIA, PDGFRA, FSCN1, PLAGL1, NFE2, RAMP2, PCDH8, CYP1B1, AHNAK, IGFBP4, FOXD3, CNRIP1, GATA4, SNAI2, CBR3, FKBP5, NFATC4, MSC, SOX2, CRABP2, ESRP1, LGALS13, EVX1, RPP25,
EBF1, BIRC5, BCL11B, FOXH1, TBXT, S100A6, SOX17, FZD7, LOXL2, SMAD6, TBX4, CKB, SOX7, COLEC11, HLX, PDGFB, DMBX1, FOXD2, SLC6A2, GREB1, TNS2, POLR2D, CDX1, FGF8, TFEB,
ZBTB7B, FOXO1, TCEA3, HOXA1, IFITM3, CCND1, MAF, UPP1, SOX9, NRL, SERPINE1, STAT4, EN1, FOXA2, EFNA3, LPAR1, CLDN3, ZFPM1, CITED1, HEY2, IRF4, GJB2, KDR
